GO term: tRNA N1-guanine methylation
Species: Candidozyma auris
Database: Gene Ontology annotations
Description: The process whereby a guanine in tRNA is methylated at position N1 of the guanine.
Identifier: GO:0002939
Parent terms: is a tRNA methylation
Aspect: biological process
Evidence codes: IEA electronic annotation

Genes annotated directly (1):
- B9J08_003890: acts upstream of or within, IEA
